Organism: Homo sapiens
Source: ChEA3 tissue library, all tissues
Content: genes co-expressed with the factor in samples of this tissue

Co-expressed genes (300):
NFKB2 TNIP1 BCL3 EHD1 NINJ1 SBNO2 TNFRSF1B PIM3 NFKBIE TYMP ZC3H12A ICAM1 TRAF1 SLC15A3 TICAM1 CTSZ ADORA2A TNFAIP2 NFKB1 SPHK1 MAPKAPK2 MAN2B1 PIK3R5 MSC OGFR
RNF19B GRN PLAUR SLC2A6 CEBPB LILRB2 LGALS9 CD40 SQOR AMPD3 GPR84 TNFRSF14 SOCS1 ARID5A GRAMD1A TAP1 PILRA IER3 UNC93B1 LILRB4 MMP19 MAP2K3 CCR5 MYO9B FCGRT
SLC43A2 SRC CH507-9B2.1 DHX58 C1QA MGAT1 METRNL HLA-A CD68 TOM1 CHMP4B RHOG GPR132 TCIRG1 OSCAR RAB35 SIGLEC1 LAPTM5 KCNN4 HCK SLAMF7 PLEKHO2 PFKFB3 IFNGR2 PLEKHO1
UBALD2 CD4 IRF5 HELZ2 EFHD2 CYBA CD274 STAT5A TNF SPI1 LITAF RAPGEF1 PPP1R18 CCRL2 PARP10 IFI30 IL1RN PML LILRB1 RNASE1 TGFB1 ELL IL4R VASP FBRS
SOCS3 EMILIN2 STK40 KDM6B IL10RA EPOP GBP2 BATF RAB7B TYROBP PLEKHM2 DUSP5 IRF7 FOLR2 TRIM25 PTPN1 STAB1 NIPAL4 TNFAIP8 MMP9 CRTC2 C1QC IRAK2 ELF4 PARP12
STX11 AP5Z1 CTSB GRINA TRIP10 PRKCD MYO1G FMNL1 GMIP SIGLEC9 CYTH1 SLAMF1 VAV1 CSK ABCD1 MOB3C SH3BP1 CD14 AP5B1 PPIF STAT6 FTL TFEB GAK TLR2
IRF1 SECTM1 TNFRSF4 LILRB5 SOD2 ARAP1 DTX2 SIRPA EHBP1L1 RUNX3 ADAM8 IL27 FTH1 MVP TYK2 LGMN TRAF3 HLA-B HAPLN3 C5AR1 ACP5 SLC25A28 RASSF5 LACTB CXCL3
SLC43A3 FMNL3 TNFSF9 RHBDF2 ISG20 IL10 NPC2 PSAP DUSP2 NCF1C CAPG FERMT3 CCL3L3 TPRA1 FURIN CORO7 CTSD ITGAX OASL DPP7 CTD-2192J16.22 IL15RA LILRB3 STXBP2 LYN
ARHGEF2 NOD2 RAB20 GADD45B TNIP3 USF2 LAMP1 TMEM51 LCP2 XAB2 CXCL16 IFI35 TSPAN33 DRAM1 WDR81 IL1B RIN3 ARHGAP4 CREG1 THEMIS2 EML3 GNAI2 NEURL3 APOBR CSRNP1
PLK3 DOT1L CD163 HLA-DRB1 GPSM3 FLVCR2 ATF5 SLC49A3 REXO1 NCF1 ADPRH N4BP1 NR1H3 ZNFX1 BCL2A1 ARSA COXFA4L3 KCNQ1 USP12 CD83 ARHGAP45 TMEM127 CYTH4 IFIH1 MAP3K11
FOSL2 RELT CCL3 CCR1 MX2 RIPK1 PIK3AP1 NPL GAA CLCN7 SEMA6B ANAPC2 SPSB1 ARRB2 CTSH HCLS1 PTPN6 WAS ADGRE2 ACOD1 BAX CAPZB RFTN1 IKBKG TMEM259
STX4 XXBAC-BPG246D15.9 RAB5C ARL8A SDF4 CSF1R PPARD TFE3 RASL11A KMO SIPA1 CHST11 NLRC5 CASP5 GM2A OAS2 SMAP2 RPS6KA1 FUCA1 ARHGAP31 ANXA11 C3AR1 ISG15 P2RY6 NCF2

Transcription factor: RELB (RELB proto-oncogene, NF-kB subunit)
